# Tremor

Organism: Homo sapiens
Source: DisGeNET, curated associations
Class: Sign or Symptom

Associated genes (11):
- SCN8A (sodium voltage-gated channel alpha subunit 8): score 0.41; CTD; 1 papers
- ZNF142 (zinc finger protein 142): score 0.40; GENOMICS_ENGLAND; 1 papers
- ACHE (acetylcholinesterase (Yt blood group)): score 0.30; CTD; 1 papers
- ADORA2A (adenosine A2a receptor): score 0.30; CTD; 1 papers
- ADRB2 (adrenoceptor beta 2): score 0.30; CTD; 4 papers
- ATP7A (ATPase copper transporting alpha): score 0.30; CTD; 1 papers
- CHRM4 (cholinergic receptor muscarinic 4): score 0.30; CTD; 1 papers
- CYP2D6 (cytochrome P450 family 2 subfamily D member 6 (gene/pseudogene)): score 0.30; CTD; 1 papers
- HTR1A (5-hydroxytryptamine receptor 1A): score 0.30; CTD; 1 papers
- TRH (thyrotropin releasing hormone): score 0.30; CTD; 2 papers
- ABHD12 (abhydrolase domain containing 12, lysophospholipase): score 0.30; GENOMICS_ENGLAND; 1 papers

UMLS: C0040822
